Organism: Homo sapiens
Source: Enrichr library GTEx Tissues V8 2023
Set type: genes expressed above or below average in a tissue or tissue sample
Resource: https://gtexportal.org/home/

Up-regulated or higher (100):
- DGKG (diacylglycerol kinase gamma)
- ARSB (arylsulfatase B)
- TGFB1I1 (transforming growth factor beta 1 induced transcript 1)
- KCNMB1 (potassium calcium-activated channel subfamily M regulatory beta subunit 1)
- ARMC9 (armadillo repeat containing 9)
- CYSLTR1 (cysteinyl leukotriene receptor 1)
- NKD1 (NKD inhibitor of Wnt signaling pathway 1)
- SELENOM (selenoprotein M)
- PPP1R12A (protein phosphatase 1 regulatory subunit 12A)
- RAP1A (RAP1A, member of RAS oncogene family)
- GPC4 (glypican 4)
- PARVA (parvin alpha)
- EPHA7 (EPH receptor A7)
- KANK2 (KN motif and ankyrin repeat domains 2)
- HPSE2 (heparanase 2 (inactive))
- EML1 (EMAP like 1)
- TACR2 (tachykinin receptor 2)
- MAGEB17 (MAGE family member B17)
- PLEKHO1 (pleckstrin homology domain containing O1)
- ROR2 (ROR family WNT receptor 2)
- ARHGAP10 (Rho GTPase activating protein 10)
- PCDHAC1 (protocadherin alpha subfamily C, 1)
- ZHX3 (zinc fingers and homeoboxes 3)
- SEMA3E (semaphorin 3E)
- NRP2 (neuropilin 2)
- HOXA2 (homeobox A2)
- RSPO2 (R-spondin 2)
- DHX35 (DEAH-box helicase 35)
- CACNB2 (calcium voltage-gated channel auxiliary subunit beta 2)
- CHRM3 (cholinergic receptor muscarinic 3)
- STON1 (stonin 1)
- LMOD1 (leiomodin 1)
- JPH2 (junctophilin 2)
- PRUNE2 (prune homolog 2 with BCH domain)
- SYNPO2 (synaptopodin 2)
- DAAM2 (dishevelled associated activator of morphogenesis 2)
- HDAC9 (histone deacetylase 9)
- GRPR (gastrin releasing peptide receptor)
- BCHE (butyrylcholinesterase)
- SCMH1 (Scm polycomb group protein homolog 1)
- ADARB1 (adenosine deaminase RNA specific B1)
- KIAA0753 (KIAA0753)
- COL4A6 (collagen type IV alpha 6 chain)
- ADH5 (alcohol dehydrogenase 5 (class III), chi polypeptide)
- SCUBE1 (signal peptide, CUB domain and EGF like domain containing 1)
- TES (testin LIM domain protein)
- KLHL42 (kelch like family member 42)
- ATL2 (atlastin GTPase 2)
- TTC23 (tetratricopeptide repeat domain 23)
- DNAH11 (dynein axonemal heavy chain 11)
- NTN1 (netrin 1)
- HLF (HLF transcription factor, PAR bZIP family member)
- ARRB1 (arrestin beta 1)
- TOX2 (TOX high mobility group box family member 2)
- FBXO30 (F-box protein 30)
- MAP3K20 (mitogen-activated protein kinase kinase kinase 20)
- MAMDC2 (MAM domain containing 2)
- PALLD (palladin, cytoskeletal associated protein)
- SMTN (smoothelin)
- PGM5 (phosphoglucomutase 5)
- SORBS1 (sorbin and SH3 domain containing 1)
- RGMB (repulsive guidance molecule BMP co-receptor b)
- MYH11 (myosin heavy chain 11)
- FOXF1 (forkhead box F1)
- MYLK (myosin light chain kinase)
- CNTNAP3 (contactin associated protein family member 3)
- MYOC (myocilin)
- KCNMA1 (potassium calcium-activated channel subfamily M alpha 1)
- CALD1 (caldesmon 1)
- ANKS1A (ankyrin repeat and sterile alpha motif domain containing 1A)
- TRPC6 (transient receptor potential cation channel subfamily C member 6)
- BTC (betacellulin)
- COL4A5 (collagen type IV alpha 5 chain)
- SLC2A12 (solute carrier family 2 member 12)
- WWTR1 (WW domain containing transcription regulator 1)
- ADCY5 (adenylate cyclase 5)
- ZNF503 (zinc finger protein 503)
- PDE5A (phosphodiesterase 5A)
- CNTNAP3B (contactin associated protein family member 3B)
- SEMA3A (semaphorin 3A)
- INPP5A (inositol polyphosphate-5-phosphatase A)
- SYNM (synemin)
- WLS (Wnt ligand secretion mediator)
- NKX6-1 (NK6 homeobox 1)
- RSPO3 (R-spondin 3)
- FNBP1 (formin binding protein 1)
- FGL2 (fibrinogen like 2)
- TAF9B (TATA-box binding protein associated factor 9b)
- S1PR3 (sphingosine-1-phosphate receptor 3)
- ANTXR2 (ANTXR cell adhesion molecule 2)
- SLITRK3 (SLIT and NTRK like family member 3)
- ITGA1 (integrin subunit alpha 1)
- PCDH7 (protocadherin 7)
- FOXF2 (forkhead box F2)
- RAB4A (RAB4A, member RAS oncogene family)
- PDZRN3 (PDZ domain containing ring finger 3)
- CACNA1H (calcium voltage-gated channel subunit alpha1 H)
- MRGPRF (MAS related GPR family member F)
- HOXA4 (homeobox A4)
- PPP1CB (protein phosphatase 1 catalytic subunit beta)

Gene set: Esophagus - Gastroesophageal Junction Female 30-39
